Organism: Drosophila melanogaster
Source: Gene Ontology annotations
Aspect: molecular function
Evidence codes: IGI genetic interaction

Genes annotated directly (1):
- aralar1 (aralar1): enables, IGI with Cyfip PMID:32200800

GO term: gamma-aminobutyric acid:proton symporter activity
Enables the transfer of a solute or solutes from one side of a membrane to the other according to the reaction: gamma-aminobutyric acid(out) + H+(out) = gamma-aminobutyric acid(in) + H+(in).
Identifier: GO:0015495
Synonyms: 4-aminobutanoate:hydrogen symporter activity; 4-aminobutanoate:proton symporter activity; 4-aminobutyrate:hydrogen symporter activity; 4-aminobutyrate:proton symporter activity; GABA:hydrogen symporter activity; GABA:proton symporter activity
Parent terms: is a amino acid:proton symporter activity; is a gamma-aminobutyric acid transmembrane transporter activity; is a secondary active monocarboxylate transmembrane transporter activity
